Organism: Homo sapiens
Source: miEAA, GO Annotations indirect mature

microRNAs (4):
hsa-miR-141-3p hsa-miR-200a-3p hsa-miR-302c-5p hsa-miR-552-5p

microRNA set: oviduct development (GO:0060066)
